Relations of Homo sapiens VCY1B in curated interaction databases, through Pathway Commons

VCY1B interacts with APP (BioGRID) [PMID 21244100, 21832049]; GPX4 (BioGRID) [PMID 33961781]; NTMT1 (BioGRID) [PMID 33961781]; SMC5 (IntAct) [PMID 36373674]; WDR45B (BioGRID) [PMID 33961781].